# plasma membrane proton-transporting V-type ATPase complex

Organism: Sus scrofa
Source: Gene Ontology annotations
Aspect: cellular component
Evidence codes: IBA biological aspect of ancestor

A proton-transporting two-sector ATPase complex found in the plasma membrane.

Genes annotated directly (2):
- ATP6V0D1 (ATPase H+ transporting V0 subunit d1): part of, IBA
- ATP6V0D2 (ATPase H+ transporting V0 subunit d2): part of, IBA

Identifier: GO:0033181
Synonyms: plasma membrane hydrogen ion-transporting ATPase
Parent terms: is a proton-transporting V-type ATPase complex; is a plasma membrane protein complex
